Kinome_545
Homo sapiens, DSigDB

Evidence: kinase inhibitor profiling, Roche panel

Targets (1):
- FLT3 (fms related receptor tyrosine kinase 3): Ki 7.94328 nM
